Organism: Homo sapiens
Source: Harmonizome dataset Sanger Dependency Map Cancer Cell Line Proteomics
Set type: cell line
Association: gene-cell line associations by differential expression of genes across cell lines
Measurement: protein expression by mass spectrometry

Higher abundance (98):
- CLTB (clathrin light chain B)
- ISCA2 (iron-sulfur cluster assembly 2)
- MRGBP (MRG domain binding protein)
- LPCAT1 (lysophosphatidylcholine acyltransferase 1)
- SPATS2L (spermatogenesis associated serine rich 2 like)
- ATL2 (atlastin GTPase 2)
- PDP1 (pyruvate dehydrogenase phosphatase catalytic subunit 1)
- POR (cytochrome p450 oxidoreductase)
- CHLSN (cholesin)
- WDR75 (WD repeat domain 75)
- TACC1 (transforming acidic coiled-coil containing protein 1)
- GNAS (GNAS complex locus)
- PTTG1IP (PTTG1 interacting protein)
- ZNF512B (zinc finger protein 512B)
- SLC2A1 (solute carrier family 2 member 1)
- ANK2 (ankyrin 2)
- NPC2 (NPC intracellular cholesterol transporter 2)
- SLIT1 (slit guidance ligand 1)
- BNIP1 (BCL2 interacting protein 1)
- NR2C2 (nuclear receptor subfamily 2 group C member 2)
- FOXK1 (forkhead box K1)
- VKORC1L1 (vitamin K epoxide reductase complex subunit 1L1)
- AKAP8L (A-kinase anchoring protein 8 like)
- TJP1 (tight junction protein 1)
- STXBP5 (syntaxin binding protein 5)
- DNAJB2 (DnaJ heat shock protein family (Hsp40) member B2)
- GGH (gamma-glutamyl hydrolase)
- ALPK3 (alpha kinase 3)
- FAM3C (FAM3 metabolism regulating signaling molecule C)
- BRI3 (brain protein I3)
- TMX1 (thioredoxin related transmembrane protein 1)
- GLE1 (GLE1 RNA export mediator)
- TMUB1 (transmembrane and ubiquitin like domain containing 1)
- MRPS5 (mitochondrial ribosomal protein S5)
- OAT (ornithine aminotransferase)
- ESYT2 (extended synaptotagmin 2)
- CAMKK2 (calcium/calmodulin dependent protein kinase kinase 2)
- VDAC3 (voltage dependent anion channel 3)
- MDH2 (malate dehydrogenase 2)
- LDLR (low density lipoprotein receptor)
- SLC7A3 (solute carrier family 7 member 3)
- OGDHL (oxoglutarate dehydrogenase L)
- SAMM50 (SAMM50 sorting and assembly machinery component)
- PLA2G15 (phospholipase A2 group XV)
- TBL2 (transducin beta like 2)
- CGN (cingulin)
- ATP6V0D2 (ATPase H+ transporting V0 subunit d2)
- XPO5 (exportin 5)
- MPV17 (mitochondrial inner membrane protein MPV17)
- CTSH (cathepsin H)
- SSBP1 (single stranded DNA binding protein 1)
- ABHD11 (abhydrolase domain containing 11)
- TCF12 (transcription factor 12)
- RWDD1 (RWD domain containing 1)
- MRPS14 (mitochondrial ribosomal protein S14)
- NFKB1 (nuclear factor kappa B subunit 1)
- CST3 (cystatin C)
- LOC101929615
- TOMM40 (translocase of outer mitochondrial membrane 40)
- RRM1 (ribonucleotide reductase catalytic subunit M1)
- VAPB (VAMP associated protein B and C)
- MLST8 (MTOR associated protein MLST8)
- ADD3 (adducin 3)
- TNFAIP2 (TNF alpha induced protein 2)
- DHX38 (DEAH-box helicase 38)
- SIPA1 (signal-induced proliferation-associated 1)
- GSTZ1 (glutathione S-transferase zeta 1)
- LMAN2L (lectin, mannose binding 2 like)
- TTC3 (tetratricopeptide repeat domain 3)
- LMAN2 (lectin, mannose binding 2)
- CDH6 (cadherin 6)
- GPRC5A (G protein-coupled receptor class C group 5 member A)
- MIS18A (MIS18 kinetochore protein A)
- PARVB (parvin beta)
- DDX27 (DEAD-box helicase 27)
- VN1R110P (vomeronasal 1 receptor 110 pseudogene)
- DCAF16 (DDB1 and CUL4 associated factor 16)
- SPEN (spen family transcriptional repressor)
- HMOX2 (heme oxygenase 2)
- SCRIB (scribble planar cell polarity protein)
- TSC2 (TSC complex subunit 2)
- RRS1 (regulator of ribosome synthesis 1)
- LIN54 (lin-54 DREAM MuvB core complex component)
- SLC9D1 (solute carrier family 9 member D1)
- SFXN1 (sideroflexin 1)
- TLE1 (TLE family member 1, transcriptional corepressor)
- M6PR (mannose-6-phosphate receptor, cation dependent)
- C15orf62 (chromosome 15 open reading frame 62)
- KMT2D (lysine methyltransferase 2D)
- FAF2 (Fas associated factor family member 2)
- FUT8 (fucosyltransferase 8)
- QSER1 (glutamine and serine rich 1)
- IRAK1 (interleukin 1 receptor associated kinase 1)
- BAIAP2L1 (BAR/IMD domain containing adaptor protein 2 like 1)
- GTPBP10 (GTP binding protein 10)
- VTI1A (vesicle transport through interaction with t-SNAREs 1A)
- BMP2K (BMP2 inducible kinase)
- CXCR4 (C-X-C motif chemokine receptor 4)

Lower abundance (96):
- ADSL (adenylosuccinate lyase)
- AFG3L2 (AFG3 like matrix AAA peptidase subunit 2)
- AKR1E2 (aldo-keto reductase family 1 member E2)
- ALMS1 (ALMS1 centrosome and basal body associated protein)
- ARHGAP12 (Rho GTPase activating protein 12)
- ARMCX3 (armadillo repeat containing X-linked 3)
- ARPP19 (cAMP regulated phosphoprotein 19)
- ASPSCR1 (ASPSCR1 tether for SLC2A4, UBX domain containing)
- BABAM1 (BRISC and BRCA1 A complex member 1)
- BCAT1 (branched chain amino acid transaminase 1)
- C11orf52 (chromosome 11 open reading frame 52)
- C11orf58 (chromosome 11 open reading frame 58)
- C1orf174 (chromosome 1 open reading frame 174)
- C5orf15 (chromosome 5 open reading frame 15)
- CATSPER3 (cation channel sperm associated 3)
- CCDC117 (coiled-coil domain containing 117)
- CD2BP2 (CD2 cytoplasmic tail binding protein 2)
- CEP41 (centrosomal protein 41)
- CLNS1A (chloride nucleotide-sensitive channel 1A)
- CNTN1 (contactin 1)
- CNTNAP1 (contactin associated protein 1)
- COA7 (cytochrome c oxidase assembly factor 7)
- COG5 (component of oligomeric golgi complex 5)
- COPG2 (coat protein complex I subunit gamma 2)
- CTPS1 (CTP synthase 1)
- DAZAP1 (DAZ associated protein 1)
- DHX29 (DExH-box helicase 29)
- DHX36 (DEAH-box helicase 36)
- DOCK9 (dedicator of cytokinesis 9)
- DOHH (deoxyhypusine hydroxylase)
- DUSP12 (dual specificity phosphatase 12)
- ECHDC2 (enoyl-CoA hydratase domain containing 2)
- EIF2B4 (eukaryotic translation initiation factor 2B subunit delta)
- EPB41L5 (erythrocyte membrane protein band 4.1 like 5)
- ESD (esterase D)
- EXOC6B (exocyst complex component 6B)
- EXOSC3 (exosome component 3)
- FKBP15 (FKBP prolyl isomerase family member 15)
- FTL (ferritin light chain)
- FYCO1 (FYVE and coiled-coil domain autophagy adaptor 1)
- GDI1 (GDP dissociation inhibitor 1)
- GEMIN4 (gem nuclear organelle associated protein 4)
- GOLGA3 (golgin A3)
- GTF2B (general transcription factor IIB)
- HNRNPA1 (heterogeneous nuclear ribonucleoprotein A1)
- HNRNPDL (heterogeneous nuclear ribonucleoprotein D like)
- IDI1 (isopentenyl-diphosphate delta isomerase 1)
- IL1RAP (interleukin 1 receptor accessory protein)
- ISLR2 (immunoglobulin superfamily containing leucine rich repeat 2)
- KDF1 (keratinocyte differentiation factor 1)
- LRP1 (LDL receptor related protein 1)
- MAP2K1 (mitogen-activated protein kinase kinase 1)
- MAP2K2 (mitogen-activated protein kinase kinase 2)
- MAPK14 (mitogen-activated protein kinase 14)
- MBD2 (methyl-CpG binding domain protein 2)
- MIEF1 (mitochondrial elongation factor 1)
- MIOS (meiosis regulator for oocyte development)
- MMP14 (matrix metallopeptidase 14)
- MMP2 (matrix metallopeptidase 2)
- NACA2 (nascent polypeptide associated complex subunit alpha 2)
- NAE1 (NEDD8 activating enzyme E1 subunit 1)
- NCAPG (non-SMC condensin I complex subunit G)
- NCOR1 (nuclear receptor corepressor 1)
- NMRK2 (nicotinamide riboside kinase 2)
- OTUD4 (OTU deubiquitinase 4)
- PDCD4 (programmed cell death 4)
- PFAS (phosphoribosylformylglycinamidine synthase)
- PFKM (phosphofructokinase, muscle)
- POGZ (pogo transposable element derived with ZNF domain)
- POLR2A (RNA polymerase II subunit A)
- PPIL1 (peptidylprolyl isomerase like 1)
- PPP1R8 (protein phosphatase 1 regulatory subunit 8)
- PRKAG1 (protein kinase AMP-activated non-catalytic subunit gamma 1)
- PRMT5 (protein arginine methyltransferase 5)
- PTRHD1 (peptidyl-tRNA hydrolase domain containing 1)
- QDPR (quinoid dihydropteridine reductase)
- RBM6 (RNA binding motif protein 6)
- RELA (RELA proto-oncogene, NF-kB subunit)
- RNF213 (ring finger protein 213)
- SCML2 (Scm polycomb group protein like 2)
- SF3A1 (splicing factor 3a subunit 1)
- SF3A3 (splicing factor 3a subunit 3)
- SMAP1 (small ArfGAP 1)
- SNAPIN (SNAP associated protein)
- SPATA16 (spermatogenesis associated 16)
- SRPK1 (SRSF protein kinase 1)
- STK4 (serine/threonine kinase 4)
- TBC1D15 (TBC1 domain family member 15)
- TCEAL4 (transcription elongation factor A like 4)
- THOC2 (THO complex subunit 2)
- THOC6 (THO complex subunit 6)
- UAP1L1 (UDP-N-acetylglucosamine pyrophosphorylase 1 like 1)
- UGT1A6 (UDP glucuronosyltransferase family 1 member A6)
- USP15 (ubiquitin specific peptidase 15)
- USP28 (ubiquitin specific peptidase 28)
- VRK3 (VRK serine/threonine kinase 3)

Set: NCI-H2444
cell line derived from Non-Small Cell Lung Carcinoma Tumour (Cell Model Passports, SIDM00723)
Link: https://cellmodelpassports.sanger.ac.uk/passports/SIDM00723
